Organism: Homo sapiens
Source: miEAA, miRWalk GO mature

microRNAs (4):
hsa-miR-26b-5p, hsa-miR-125b-5p, hsa-miR-98-5p, hsa-miR-335-5p

microRNA set: GO0004890 gaba a receptor activity
